Organism: Rattus norvegicus
Source: Gene Ontology annotations
Aspect: molecular function
Evidence codes: ISO sequence orthology

Genes annotated directly (2):
- Akr1c1 (aldo-keto reductase family 1, member C1): enables, ISO
- Dhrs4 (dehydrogenase/reductase 4): enables, ISO

GO term: 3-beta-hydroxy-5-beta-steroid dehydrogenase (NADP+) activity
Catalysis of the reaction: 3-beta-hydroxy-5-beta-pregnane-20-one + NADP+ = 5-beta-pregnan-3,20-dione + H+ + NADPH.
Identifier: GO:0033703
Parent terms: is a 3-beta-hydroxysteroid 3-dehydrogenase (NADP+) activity
